Organism: Homo sapiens
Source: Harmonizome dataset CCLE Cell Line Gene CNV Profiles
Set type: cell line
Association: gene-cell line associations by copy number variation of gene across cell lines
Measurement: copy number variation by microarray

High copy number (788):
FNDC4, LCLAT1, CCDC121, SUPT7L, LBH, KRTCAP3, GCKR, SLIT3, ALK, SPATA31H1, RBKS, GALNT13, MRPL33, SLC4A1AP, BABAM2-AS1, CNTN6, MYBPH, GPN1, CCDC3, CLIP4, YPEL5, NRBP1, CFHR1, NOTCH2NLA, ZNF512,
CHMP7, IFT172, CDC73, BABAM2, SEPHS1, MYCN, MYCNOS, EIF2B4, GTF3C2-AS1, GTF3C2, TMPRSS11F, XKR6, FRMPD2B, REG3A, REG1CP, TCTN2, HS1BP3, KLRC3, SNX17, ZNF513, PPM1G, FTH1P3, GALNTL6, GRM1, LRRC37A,
ARL17B, CHCHD3, FMN2, PELI1, KLRC2, TAS2R31, SUGCT, RGPD4-DT, ETV1, SFMBT1, TAS2R30, ARL17A, MIR3680-2, MIR3680-1, ICE2, ANXA2, LRRTM4, TSNAX-DISC1, DISC1, TAS2R42, PIK3CA, SLIT2, PCDH9, FCGR1CP, LINC00971,
TAS2R46, HPSE2, RYBP, RGSL1, LINC00272, GLUL, FAM163A, TEDDM1, TOR1AIP2, TOR1AIP1, CEP350, NPHS2, TDRD5, ZNF648, TEX35, MIR4424, C1orf220, STX6, LINC01699, MR1, IER5, KIAA1614, TUSC7, RNASEL, LOC284648,
RGS16, RGS8, OR10K2, OR10T2, OR10R2, OR10K1, CD1B, CD1E, CYCSP52, ETV3, ETV3L, MIR765, LRRC71, ARHGEF11, INSRR, SH2D2A, NTRK1, PEAR1, CACNA1E, SHCBP1L, MIR3121, RCSD1, MPZL1, MPC2, FLJ23867,
LHX4-AS1, QSOX1, LHX4, DHX9, BRINP2, NPL, PTPRC, LAMC2, FRYL, CD5L, RASAL2-AS1, LOC730102, LOC646268, FCRL1, LAMC1, CD1C, CD1A, CRABP2, MRPL24, METTL25B, ISG20L2, HDGF, TTC24, NAXE, GPATCH4,
HAPLN2, PRCC, GPR161, SFT2D2, TIPRL, IQGAP3, ATP6V1G3, STYXL2, GPA33, MAEL, ILDR2, POGK, TADA1, FMO9P, PTGS2, PLA2G4A, ANGPTL1, TOR3A, FAM20B, DCAF6, RPS10P7, XPR1, MIR488, PAPPA2, ZNF281,
MIR181A1, MIR181B1, GOLGA6L9, RPS17, RGS2, RGS13, SPATA31A6, RGS1, FCRL5, FCRL4, KIRREL1, FCRL2, RALGPS2, CD1D, SEC16B, MIR1278, GLRX2, GPR52, PMF1-BGLAP, PMF1, BGLAP, TSACC, CCT3, PAQR6, MIR557,
TBX19, LOC100505918, XCL2, ANKRD36BP1, XCL1, SMG5, TMEM79, GLMP, VHLL, NES, BCAN, MEF2D, SLC25A44, SEMA4A, ARPC5, APOBEC4, SMG7-AS1, NCF2, SMG7, CCNQP1, LINC00862, CREG1, CD247, POU2F1, ATP1B1,
ADCY10, CFHR3, EDEM3, ODR4, OCLM, PDC, DDX59, KIF14, ACBD6, CSRP1, UBE2Q2P2, ASTN1, TSEN15, COLGALT2, PPIAL4E, FCRL3, C1orf21, MIR1231, MIR5191, NR5A2, CRB1, RC3H1, SCARNA4, SNORA80E, KHDC4,
RO60, UCHL5, ZBTB41, MIR9-1, MIR9-1HG, RHBG, RAB25, LAMTOR2, MEX3A, ABL2, RIT1, SYT11, NMNAT2, POU5F1P4, PRG4, TPR, SLC19A2, CCDC181, BLZF1, NAV1, RASAL2, IVNS1ABP, GS1-279B7.1, SCYL3, METTL18,
UBE2T, PHLDA3, SCARNA3, TNNT2, LAD1, ELF3, TNNI1, TIMM17A, LMOD1, GPR37L1, MIR4735, RASSF5, RXFP4, SHISA4, IPO9, C1orf53, LHX9, SERPINC1, F13B, ASPM, DENND1B, SSR2, HSD17B7, CCDC190, UBQLN4,
BTG2, BTG2-DT, MIR3658, CHIT1, CHI3L1, LMNA, FIRRM, GON4L, TMCO1, MIR555, LRRN2, HMCN1, KIAA0040, MIR3119-2, MIR3119-1, NTMT2, COP1, DPT, F5, SELP, SELL, TNFSF4, TNFSF18, LOC100506023, SNORD79,
SNORD80, SNORD47, SNORD44, SNORD76, SNORD78, SNORD74, SNORD77, SNORD81, ZBTB37, SNORD75, GAS5-AS1, GAS5, METTL13, RGS21, MIR214, MIR199A2, DNM3OS, MIR3120, SUCO, RGS18, RNF2, BRINP3, NIBAN1, LINC00626, TMEM9,
IGFN1, CYB5R1, KDM5B, PCAT6, ADIPOR1, MSTO1, RNPEP, PTPRVP, PTPN7, ARL8A, ADORA1, MYOG, PPFIA4, ARHGEF2, MGST3, LOC645166, LOC440700, ALDH9A1, LINC01142, GORAB, RGL1, FMO6P, MIR1295B, MIR1295A, FMO3,
ZBED6, FMOD, OPTC, PRELP, LAX1, SNORA77, LINC00260, LOC100505795, ATP2B4, SOX13, ETNK2, REN, RGS4, DDR2, NEK7, MIR921, FAM78B, RUSC1-AS1, RUSC1, FDPS, HCN3, PKLR, TMEM81, LINC00628, MRPS14,
CACYBP, TNN, CNTN2, SCAMP3, CLK2, ENTREP3, NFASC, KLHDC8A, VAMP4, MYOC, SELE, PRDX6, FASLG, CENPL, SLC9C2, TMEM183A, PIGC, C1orf105, NUAK2, KISS1, GOLT1A, CACNA1S, ASCL5, PPP1R12B, LOC148709,
MGAT4EP, RABIF, ASH1L-AS1, PKP1, KCNT2, IKBKE, PRRX1, RXRG, LMX1A, LRRC52, DSTYK, B3GALT2, FMO2, FMO1, SLC45A3, MROH9, SNRPE, RBBP5, ZC3H11A, LINC00303, TOP1P1, NUF2, SLC60A1, LEMD1-AS1, MIR135B,
CDK18, LOC284578, LEMD1, SPRR1A, SPRR4, MDM4, PIK3C2B, PYHIN1, PPP1R15B, OR6K6, ELK4, OR6N1, OR6K2, LOC284581, OR6K3, SLC26A9, KIFAP3, OR10Z1, FMO4, PM20D1, EFNA4, ADAM15, LOC100505666, DCST1, RAB29,
SPTA1, EFNA3, SLC41A1, KIF21B, OR6N2, NUCKS1, MNDA, KLHL20, CTSE, AVPR1B, DARS2, LOC730159, TMCC2, RUMY1, SRGAP2, MORC4, LGR6, KLHL12, SWT1, PRR9, LORICRIN, LELP1, SPRR2G, SPRR2C, LOC400794,
SPRR2F, NME7, SMCP, LCE6A, LCE1C, SPRR1B, SPRR3, SPRR2A, SPRR2D, SPRR2B, IVL, OR10J3, AIM2, FCER1A, UCK2, IFI16, ACKR1, CADM3, CADM3-AS1, PRRC2C, OR6Y1, OR10X1, PMVK, OR6P1, CKS1B,
MIR4258, LENEP, SHC1, PYGO2, PBXIP1, FLAD1, THBS3, MUC1, MIR92B, MTX1, ZBTB7B, MIR181A1HG, DCST2, INAVA, GPR25, ANKRD45, RORA, CAMSAP2, NBPF14, OR10J1, CRP, APCS, NBPF15, MIR556, SPATA46,
ASH1L, LOC440704, TRMT1L, DUSP23, CFAP45, FCRL6, VSIG8, SLAMF8, SNHG28, PGLYRP4, PGLYRP3, LCE1A, CHRNB2, LCE1B, ADAR, SPRR2E, UAP1, EFNA1, SLC50A1, DPM3, LCE4A, KPLCE, LCE2A, LCE3A, LCE2D,
LCE2B, LCE2C, DUSP12, KRTCAP2, TRIM46, MIR4654, OR10J5, C1orf226, UHMK1, SH2D1B, KCNN3, CFHR5, LINC01133, TAGLN2, KCNJ10, PIGM, IGSF9, KCNJ9, IGSF8, ATP1A2, CRCT1, LCE5A, LCE3E, SLAMF9, LCE3D,
PEA15, DCAF8, CASQ1, CRNN, SLAMF6, TNR, LCE1F, KPRP, AMY2A, FCRLB, SHE, UBE2Q1, ANKS1B, MAGI2, S100A7P3, CFAP126, S100A7A, LOC388692, PEX19, NHLH1, OLFML2B, DNM3, NOS1AP, FLG, FLG2,
FCRLA, CNTNAP3B, TDRD10, S100A7, CFHR2, LY9, SDHC, MPZ, B4GALT3, UFC1, PPOX, USP21, PFDN2, NIT1, DEDD, KLHDC9, ADAMTS4, S100A9, SLAMF7, PLEKHA6, SLAMF1, CD84, SUMO1P3, NCSTN, COPA,
CFH, SEC22B, VANGL2, MACROD2, ZNF676, CRTC2, JTB, SLC39A1, RPS27, DENND4B, CREB3L4, RAB13, IL6R, S100A8, SLC27A3, GATAD2B, ILF2, NPR1, SNAPIN, MIR5087, NBPF10, ITLN1, ZNF208, RHEX, FCER1G,
APOA2, MIR5187, NDUFS2, TOMM40L, NR1I3, CD244, TSTD1, ARHGAP30, NECTIN4, USF1, ITLN2, F11R, S100A6, HAX1, LTAP1, UBAP2L, PBX1, AQP10, ATP8B2, RPTN, TCHHL1, S100A11, TCHH, HRNR, S100A1,
S100A16, S100A14, S100A13, RGS5, CD48, TPM3, MIR190B, CFAP141, CHTOP, GJA8, GJA5, INTS3, PCP4L1, S100A5, S100A4, S100A2, S100A3, GPHRB, S100A10, THEM4, THEM5, LINGO4, TDRKH, C2CD4D, LOC100132111,
RIIAD1, OAZ3, MRPL9, RORC, S100A12, HJV, PDZK1, NUDT17, RBM8A, GNRHR2, POLR3C, TXNIP, PDIA3P1, CHD1L, ACP6, BCL9, CGN, MIR554, TUFT1, CELF3, SNX27, CDC42SE1, C1orf56, MLLT11, TIPE2,
SEMA6C, LYSMD1, GABPB2, ANXA9, BNIPL, MINDY1, PRUNE1, CERS2, SETDB1, NUP210L, CD160, GPHRA, ANKRD35, PIAS3, PEX11B, AXDND1, POLR3GL, ANKRD34A, LIX1L, LINC00624, PRKAB2, FMO5, TNFAIP8L2-SCNM1, SCNM1, VPS72,
TMOD4, HYDIN, ZNF257, ITGA10, LOC728989, GBA1, PI4KB, PSMD4, ZNF687, RFX5, PIP5K1A, H3C13, FCGR1A

Low copy number (949):
PSMB8-AS1, NTN4, EIF2B1, GTF2H3, TTC27, ALDH18A1, AGTRAP, CROCC, IL22RA1, SPEN, KCTD1, BEND5, OR2V2, ONECUT3, MIR1253, LOC440117, LOC285000, MAMLD1, DNMBP, LRP8, GFOD1, PLA1A, DUBR, LOC643733, LOC100507564,
ZBTB17, C3orf22, PSMB9, PSMB8, ADAMTS8, GALNT16, CCHCR1, MYO5C, STK10, FOXN3-AS2, L3MBTL4, GALNT14, FOXN3-AS1, PRAMEF1, AJAP1, TBC1D2, TP53AIP1, DSE, ST8SIA5, CDK5, SLC4A2, TAP1, AGBL4, GCN1, ACAN,
FOXN3, ACACB, HRH2, MYLK, YPEL2, CLCNKB, CAPN13, KLRG1, FAM86HP, LOC100507547, PPT2, PRRT1, PPT2-EGFL8, AGPAT1, RNF5, PBX2, EGFL8, AGER, GPSM3, DBR1, SOX14, CLDN18, A4GNT, PRR23B, MRAS,
ESYT3, FOXL2NB, FOXL2, PRR23A, BPESC1, PISRT1, RNF7, WASH2P, FAM138B, GRK7, RASA2, TRIM42, ATP1B3, HLA-DOB, EIF3B, DICER1-AS1, HTR6, CLMN, WWOX, DIPK2A, BCAT1, MRPS22, COPB2, NOTCH4, PIK3CB,
CEP70, PRR23C, NME9, ARMC8, RBP1, RBP2, PXYLP1, XRN1, ATR, MLYCD, PRAMEF4, PRAMEF10, RCVRN, SH3BP4, RAP2B, SLC33A1, SSR3, CCNL1, TIPARP, TIPARP-AS1, PA2G4P4, LINC00881, PTX3, SPSB4, SLC9A9-AS1,
HSDL1, DNAAF1, LOC100507389, PAQR9, TRPC1, LOC100289361, CHST2, MLF1, OPCML, CFAP418-AS1, SLITRK3, FAIM, SRPRB, C3orf36, SNRPN, CHST13, KLF15, RUVBL1, SEC61A1, MCM2, TPRA1, RAB7A, LOC653712, ACAD9, RPN1,
LINC01565, NMNAT3, UROC1, SLC25A36, GK5, GRIK4, SIAH2, LINC00298, ERICH6, WWTR1-AS1, TSC22D2, SERP1, EIF2A, TM4SF1, TM4SF18, TM4SF4, PFN2, LOC646903, LIG1, SLC35F1, PCSK9, MYO3B, ASIC2, ATP8B3, MCTP1,
P2RY1, DOP1B, AGTR1, HLTF, GYG1, HLTF-AS1, HPS3, TGFBR3, CP, LINC02877, LOC100507537, PLCH1, ARHGEF26, ARHGEF26-AS1, DHX36, GPR149, COMMD2, ANKUB1, KCNAB1-AS2, SLC66A1LP, PLSCR2, LINC00880, PLSCR4, PDE1C, LEKR1,
HSPB7, CLCNKA, TRH, TMCC1-DT, CFAP92, GP9, RAB43, CNBP, ISY1, ISY1-RAB43, ARL14, C3orf80, SCARNA7, IFT80, MIR15B, MIR16-2, TRIM59, IL12A, SMC4, TMCC1, B3GALNT1, MIR3919, MIR548AQ, KCNG4, PLS1,
GFM1, LXN, GPR171, RRP7BP, SERHL2, ABTB1, PODXL2, KBTBD12, POC1B, HNRNPCL2, AADACP1, ASTE1, MBTPS1, INPP4B, ACKR4, MIR5692A1, UBA5, NPHP3, CDV3, TF, BFSP2, RYK, AMOTL2, ANAPC13, MIR4788,
KY, CEP63, IGSF10, CFAP100, ZXDC, ALDH1L1-AS1, CLRN1-AS1, APCDD1L-DT, IL20RB, DNAJB8-AS1, LOC90246, GATA2, DNAJB8, AADACL2, CLRN1, HECW1, MIR3976HG, TRPM8, LDLRAD4, IPCEF1, PLOD2, CPA3, WWTR1, RHO, H1-8,
GMPS, HMCES, COPG1, MBD4, SNORA7B, MISO1, KCNAB1-AS1, SHOX2, IFT122, RNF13, SEMA5A, EFCC1, PLSCR5, REG1A, ZIC4, ZIC1, KPNA4, SPTSSB, NMD3, MFSD1, U2SURP, SUCNR1, GPR87, OTOL1, NUP210P1,
TXNRD3, RELN, PTPRN2, PIK3R4, COL6A4P2, MIR548I1, DNAJC13, CCL4, MSL2, MIR5186, SLC41A3, ALDH1L1-AS2, SLC35G2, NCK1, HAUS7, BDKRB1, CYFIP1, LINC00886, MME, H1-10-AS1, H1-10, DAB1, VEPH1, SVIL, CYP4F12,
RARRES1, P2RY13, EIF2D, MIR551B, COL6A6, SNORA58, MIR5704, OSGIN1, ACP3, NECAB2, P2RY14, SLCO2A1, ALDH1L1, ROPN1B, NUDT16, NUDT16L2P, LOC339874, PPP2R3A, FGF7P6, CPB1, CDH13, RPL32P3, PLSCR1, EFCAB12, MLIP-IT1,
P2RY12, MUC13, PLXNA1, MYLK-AS1, HSPBAP1, SLC49A4, MBNL1-AS1, LOC100129550, ATP2C1, MRPL3, FAM86JP, NPHP3-AS1, TOPBP1, XYLT1, COL23A1, PLXND1, ATXN1, PCOLCE2, GOLIM4, MGLL, ALG1L1P, MIR5092, SNX4, HEG1, CHCHD6,
OSBPL11, EIPR1, DROSHA, GPHB5, DTX3L, PARP14, PARP15, GABRG3, TFDP2, PKD1L2, ZNF148, BCHE, ZBTB38, PDCD10, LRRC77P, CD86, GOLGB1, IQCB1, LOC646762, MIR5002, UMPS, CCDC14, ROPN1, FAM162A, KPNA1,
WDR5B, PDIA5, LOC285768, MED12L, EEFSEC, SNRPD1, SERPINI2, ZBBX, ADAMTS17, SERPINI1, DZIP1L, MIR198, LRRC58, ILDR1, RABL3, HGD, NDUFB4, SLC15A2, STXBP5L, EAF2, CFAP91, NR1I2, COX17, TAF1C, MIX23,
CSTA, LINC01387, ESCO1, ITGB5, SLC12A8, LOC644669, PARP9, KCNQ5, TMEM52B, SLC38A8, CASR, LOC400736, MIR3912, MAPK9, TBC1D9B, MIR1229, MGAT4B, LTC4S, MIR320C1, MAML1, CANX, SCGB3A1, SPATA31J1, MIR133A1, MIR1-2,
WDR49, GPR156, ATXN7L3B, RSRC1, ARGFX, POPDC2, HCLS1, MIR4638, ADCY5, TMEM14EP, CNOT6, CBY3, AADAC, LOC100507387, SNCB, MIR4281, CDHR2, GPRIN1, RNF44, MIR340, ACAD11, NPHP3-ACAD11, TEX55, B4GALT4, UPK1B,
ARL10, KIAA1191, HIGD2A, NOP16, PROP1, FAM153CP, GMCL2, N4BP3, RMND5B, NHP2, LDLR, NPM1, SQSTM1, MRNIP, NSDHL, FLT4, OR2Y1, FGF18, RUFY1, NUGGC, MIB1, ADARB2, TRIM41, IQSEC1, LOC100507377,
SCHIP1, GSK3B, IQCJ, STAG1, IL1RN, ALDH4A1, TAS1R2, MIR4695, STARD13, PDLIM7, FAM193B, TMED9, DOK3, B4GALT7, DDX41, PFN3, F12, PRR7, DBN1, TRIM52, CLTB, FAF2, RNF130, HDAC4, GREB1L,
LOC100506585, NBL1, RBFOX1, SIMC1, EMC1, LOC100506730, MRTO4, GRK6, PRR7-AS1, PRAMEF9, PRAMEF14, PRAMEF15, TLX3, LINC00847, HEIH, MGAT1, HNRNPH1, IL1RAPL2, ABHD3, ZFP62, BTNL9, GLIPR1L1, CAPS2, NEURL1B, FSTL1,
POLQ, GTF2E1, ZNF354C, ZNF879, TRIM7, ZNF454, CPLX2, KLHDC7A, IFFO2, SLC34A1, FGFR4, KCNAB1, PRDM16, EIF4E1B, SH3PXD2B, LOC643201, EFCAB9, UBTD2, IGSF11-AS1, TIMMDC1, CD80, ADPRH, TMEM39A, POGLUT1, MICOS10,
MICOS10-NBL1, SLC66A1, AKR7A2, AKR7A3, LOC100288069, HNRNPAB, PHYKPL, KRR1, GLIPR1, KCNC2, GLIPR1L2, UBR4, OR2V1, LRWD1, POLR2J, MIR4467, MIR5090, ALKBH4, SDR42E1, AACSP1, HACD2, GFPT2, PTPRT, MXD3, RAB24,
PRELID1, LMAN2, RGS14, LOC202181, ZNF346, UIMC1, RAB6B, HK3, GABRP, TSPAN17, AKR7L, NEK11, TSPAN19, SLC6A15, ALX1, MIR4699, MIR618, BBS10, HSD17B2, CLK4, ZNF354A, ROCK1, ZFP2, ZNF354B, MYF6,
MIR617, MYF5, SLC9A9, PRAMEF17, FBXW11, PRAMEF16, DRD1, RANBP17, SFXN1, LOC100129617, LINC01192, LRP5L, LOC391003, PRAMEF19, PRAMEF20, GATA6, OSBPL8, GRM6, ADAMTS2, IGSF11, TMEM108, SEC22A, EPHA6, MBNL1, SEMA5B,
ARHGAP31, PCSK6, UNC5A, PRAMEF11, MIR1252, LRRIQ1, THOC3, NAP1L1, PHLDA1, CSRP2, ZDHHC17, CCDC59, LIN7A, PAX7, MIR4720, CAPZB, PDPN, EGFEM1P, RASGEF1C, MAF, KLHL36, IFNLR1, IRAK2, ACSS3, E2F7,
NIPAL3, LOC100268168, RPL26L1, GRHL3, SRRM1, DUSP1, NKX2-5, MIR1910, CLMB, WFDC1, MIR4634, SNORD96A, OTOGL, PPP1R12A, ZDHHC7, CIBAR2, MIR5093, CTAGE1, CPEB4, LOC284632, IQCJ-SCHIP1, BOD1, GAN, RCAN3AS, RCAN3,
STPG1, SNORA74B, PTPRQ, CREBRF, CLEC3A, GINS2, NSD1, EMC8, METTL25, MSX2, ADAD2, BNIP1, MIR429, MIR200B, MIR200A, MEAK7, COTL1, LOC400548, MIB2, FNDC10, LINC00311, LOC727710, BCO1, B3GALT6, C1QTNF12,
MTHFSD, FLJ30679, FOXC2, NSG2, DYNLRB2, C5orf47, TAS1R3, CPTP, DVL1, INTS11, PUSL1, MXRA8, LINC01342, JADE1, LOC285593, COL6A5, MPHOSPH6, SELENOT, IGSF21, LRRC37A2, ERGIC1, SCNN1D, ACAP3, RUNX3, STC2,
LRRC38, KLHL17, HES4, PLEKHN1, PERM1, ISG15, NOC2L, SAMD11, FBXO40, LOC146513, FOXF1, CRISPLD2, SSU72, KIAA0513, TMEM240, ATAD3A, TNFRSF18, TTLL10, UBE2J2, FOXL1, PPM1L, LOC148413, MRPL20, CCNL2, AURKAIP1,
VWA1, ANKRD65, TMEM278, PNMA5, CFAP107, MIR4632, RNU6-48P, DHRS3, AADACL4, ATP6V0E1, CLIC4, NPPA-AS1, NPPB, NPPA, KIAA2013, CYBA, IL17C, MVD, LOC100130417, LINC00917, JAZF1, HNRNPCL1, LOC649330, FLJ16171, MTHFR,
TNFRSF4, SDF4, MAP1LC3B, ATAD3C, ATAD3B, RGS6, SNORD95, PRAMEF12, NCMAP, AADACL3, SNAI3, CLCN6, MIR5189, ZFPM1, GSE1, STH, MIIP, ZNF276, NAV3, SPATA2L, VPS9D1-AS1, SPATA33, VPS9D1, CHMP1A, CDK10,
DPEP1, TNFRSF1B, LOC400558, SLC22A31, CDH15, FAM41C, LINC00304, CALML6, TMEM52, PRAMEF2, FENDRR, USP10, C16orf95, AIF1, TNFRSF8, CYP21A2, CYP21A1P, TNXA, RACK1, CMC2, CENPN, XKR8, MIR3976, TMEM200C, RPA2,
SCARNA1, PPP1R8, EYA3, THEMIS2, ATP5IF1, DNAJC8, STX12, ZNF469, SI, SNORD68, COX4I1, ACSF3, GNB1, MCCD1, APRT, CDT1, CD300C, SNORD84, LTA, LTB, NFKBIL1, TNF, ATP6V1G2, NCR3, LST1,
MIR4646, LY6G5C, LY6G5B, CSNK2B, APOM, GPANK1, C6orf47, C4B, C4A, DXO, C4B_2, WHR1, MIR1236, SESN2, FANCA, MIR5707, ATMIN, GCSH, SNAI3-AS1, PLOD1, IFI6, CLSTN2, MFN2, ZNF778, KCNIP1,
GABRD, SKI, PABPN1L, TRAPPC2L, FGR, ZC3H18, HES5, SNORD117, PLCH2, DDX39B, NADK, ATP6V1G2-DDX39B, SMPDL3B, VARS1, C2, SLC44A4, LY6G6D, DDAH2, LY6G6C, SNHG32, CFB, EHMT2, LY6G6E, SAPCD1, SNORD48,
ABHD16A, ZBTB12, NEU1, HSPA1B, SNORD52, VWA7, CLIC1, MPIG6B, LY6G6F, MSH5-SAPCD1, MSH5, ZCCHC14, TNXB, SKIC2, NELFE, FAAP20, PAWR, MIR595, C16orf46, PTAFR, EPHB1, RNF166, FAM76A, CA5A

Gene set: NB1
A immortal human adrenal gland-derived cell line cell that has the characteristics: Human cell line derived from neuroblastoma. Dibuty-cAMP (1 mM) induces differentiation. TKG0486(Deposited from Tohoku Univ.). (Cell Line Ontology, CLO_0051419)
